Organism: Sus scrofa
Source: Gene Ontology annotations
Aspect: molecular function
Evidence codes: IEA electronic annotation

Genes annotated directly (1):
- CCKBR: enables, IEA

GO term: gastrin receptor activity
Combining with gastrin and transmitting the signal across the membrane by activating an associated G-protein to initiate a change in cell activity.
Identifier: GO:0015054
Parent terms: is a G protein-coupled peptide receptor activity
